DisGeNET Gene-Disease Associations
Organism: Homo sapiens
Source: Harmonizome
Gene-disease associations sourced from curated repositories, GWAS catalogues, animal models and the scientific literature

AQP4 (Myelitis, Postinfectious)
AKT3, CCND2, MCC, NSD1, PIK3CA, PIK3R2 (Megalanecephaly Polymicrogyria-Polydactyly Hydrocephalus Syndrome)
PRSS57 (Infantile Gastroenteritis)
PEX12 (Peroxisomal Biogenesis Disorder)
BHLHA9 (Split-Hand-Foot Malformation With Long Bone Deficiency 1)
MTX1 (Lymphoproliferative Disorder Caused By Methotrexate)
CCL2, GFAP (Viral Meningoencephalitis)
LAMA4, RAD51B (Chondroid Hamartoma)
ACE, SERPINE1, VWF (Radiation Nephropathy)
FH, MYC (Mucinous Cystadenoma Of Ovary)
FH (Cutaneous Leiomyoma; The presence of leiomyoma of the skin. (Human Phenotype Ontology, HP_0007620))
BDNF, CHRNB2, CYP2A6, OPRM1 (Psychological Addiction)
DNER (Cerebellar Stroke)
CYP19A1, HOXA10 (Epigenetic Disorder)
APOA5 (Hyperchylomicronemia With Hyperprebetalipoproteinemia, Familial)
MVK (Hyper-Igd Periodic Fever Syndrome (Hids))
CDKN2A, CDKN2B, CRP, RPSA, TRPV5 (Carotid Artery Calcification)
MBL2, SLC11A1 (Oropharyngeal Tularemia)
IRF7, MAVS, SARM1 (Infections, Bunyavirus)
NF2, PTEN (Radiation Induced Meningioma)
BCL2 (Prostatic Obstruction)
CHPT1, DHDDS (Cystocele (Female))
CTNNB1, FZD4, LRP5, NDP, PRSS23, ZNF408 (Exudative Vitreoretinopathy; A retinal vascular disease characterized by the prevention of blood vessel formation at the edges of the retina and the hemorrhage of the blood vessels in the retina. (Human Disease Ontology, DOID_0050535))
CSF2 (Cryptococcus Gattii Infection)
FLVCR1, RPS19 (Posterior Column Ataxia)
AR (Nodulocystic Acne)
RS1 (Congenital Retinal Aneurysm)
MRTFA, RBM15 (Megakaryoblastic Acute Myeloid Leukemia With T(1;22)(P13;Q13))
AQP5 (Primary Focal Hyperhidrosis)
PIEZO2 (Perinatal Respiratory Distress)
